# Splenic rupture

Organism: Homo sapiens
Source: Human Phenotype Ontology gene annotations

A breach of the capsule of the spleen.

Genes with this phenotype in their diseases (6):
- COL3A1 (collagen type III alpha 1 chain): Vascular Ehlers-Danlos syndrome (ORPHA:286, occasional)
- FGA (fibrinogen alpha chain): congenital afibrinogenemia (OMIM:202400, 2/10)
- FGB (fibrinogen beta chain): congenital afibrinogenemia (OMIM:202400, 2/10)
- FGG (fibrinogen gamma chain): congenital afibrinogenemia (OMIM:202400, 2/10)
- GBA1 (glucosylceramidase beta 1): Gaucher disease type 1 (ORPHA:77259, very rare)
- SCARB2 (scavenger receptor class B member 2): Gaucher disease type 1 (ORPHA:77259, very rare)

Identifier: HP:0012223
Synonyms: Ruptured spleen
Parent terms: is a Abnormal spleen morphology
